Organism: Homo sapiens
Source: Enrichr library lncHUB lncRNA Co-Expression
Set type: genes whose expression correlates most with the named gene across public RNA-seq samples
Resource: https://amp.pharm.mssm.edu/lnchub/

Genes (100):
- ARR3 (arrestin 3)
- TBC1D19 (TBC1 domain family member 19)
- CCNO (cyclin O)
- SLC4A2 (solute carrier family 4 member 2)
- OR5AK2 (olfactory receptor family 5 subfamily AK member 2)
- PDE6A (phosphodiesterase 6A)
- VCPIP1 (valosin containing protein interacting protein 1)
- C5orf67 (chromosome 5 putative open reading frame 67)
- PLEKHA3 (pleckstrin homology domain containing A3)
- KCNJ13 (potassium inwardly rectifying channel subfamily J member 13)
- STIM2 (stromal interaction molecule 2)
- PDE6H (phosphodiesterase 6H)
- GDAP2 (ganglioside induced differentiation associated protein 2)
- CIBAR1 (CBY1 interacting BAR domain containing 1)
- GCNT7 (glucosaminyl (N-acetyl) transferase family member 7)
- TLL1 (tolloid like 1)
- POLR2B (RNA polymerase II subunit B)
- NFAT5 (nuclear factor of activated T cells 5)
- TAS2R13 (taste 2 receptor member 13)
- MIA2 (MIA SH3 domain ER export factor 2)
- C14orf180 (chromosome 14 open reading frame 180)
- NWD1 (NACHT and WD repeat domain containing 1)
- SEMA6C (semaphorin 6C)
- C1QTNF5 (C1q and TNF related 5)
- SCARF2 (scavenger receptor class F member 2)
- OCRL (OCRL inositol polyphosphate-5-phosphatase)
- KCNH5 (potassium voltage-gated channel subfamily H member 5)
- SLC16A8 (solute carrier family 16 member 8)
- ARIH1 (ariadne RBR E3 ubiquitin protein ligase 1)
- CTXN3 (cortexin 3)
- MAT2B (methionine adenosyltransferase 2 non-catalytic beta subunit)
- PRKCQ (protein kinase C theta)
- SLC13A4 (solute carrier family 13 member 4)
- HTR2C (5-hydroxytryptamine receptor 2C)
- PRND (prion like protein doppel)
- SFRP5 (secreted frizzled related protein 5)
- QSER1 (glutamine and serine rich 1)
- MTMR8 (myotubularin related protein 8)
- GRP (gastrin releasing peptide)
- FGF2 (fibroblast growth factor 2)
- ZPLD1 (zona pellucida like domain containing 1)
- DOK7 (docking protein 7)
- CHAT (choline O-acetyltransferase)
- GPR82 (G protein-coupled receptor 82)
- PUS7L (pseudouridine synthase 7 like)
- GNAT2 (G protein subunit alpha transducin 2)
- TAS2R30 (taste 2 receptor member 30)
- MFRP (membrane frizzled-related protein)
- RBM12B (RNA binding motif protein 12B)
- GPR61 (G protein-coupled receptor 61)
- FHIT (fragile histidine triad diadenosine triphosphatase)
- KCNA5 (potassium voltage-gated channel subfamily A member 5)
- ABCA4 (ATP binding cassette subfamily A member 4)
- TAS2R50 (taste 2 receptor member 50)
- FREM2 (FRAS1 related extracellular matrix 2)
- OCLM
- EPHA8 (EPH receptor A8)
- TTR (transthyretin)
- SLC4A5 (solute carrier family 4 member 5)
- POU5F2 (POU domain class 5, transcription factor 2)
- SLC18A3 (solute carrier family 18 member A3)
- SULF1 (sulfatase 1)
- UACA (uveal autoantigen with coiled-coil domains and ankyrin repeats)
- MIER1 (MIER1 transcriptional regulator)
- GALNT10 (polypeptide N-acetylgalactosaminyltransferase 10)
- RD3 (RD3 regulator of GUCY2D)
- PLCE1 (phospholipase C epsilon 1)
- UBE2W (ubiquitin conjugating enzyme E2 W)
- ASIP (agouti signaling protein)
- TACR3 (tachykinin receptor 3)
- SLC1A7 (solute carrier family 1 member 7)
- DR1 (down-regulator of transcription 1)
- ADAM28 (ADAM metallopeptidase domain 28)
- SMIM36 (small integral membrane protein 36)
- NRN1L (neuritin 1 like)
- RBBP8 (RB binding protein 8, endonuclease)
- AMPD2 (adenosine monophosphate deaminase 2)
- GNB3 (G protein subunit beta 3)
- GLIPR1L1 (GLIPR1 like 1)
- RD3L (RD3 like)
- BUB1B (BUB1 mitotic checkpoint serine/threonine kinase B)
- VAT1L (vesicle amine transport 1 like)
- IQSEC3 (IQ motif and Sec7 domain ArfGEF 3)
- SPTLC3 (serine palmitoyltransferase long chain base subunit 3)
- LMX1A (LIM homeobox transcription factor 1 alpha)
- TRPM3 (transient receptor potential cation channel subfamily M member 3)
- CLDN19 (claudin 19)
- PLD5 (phospholipase D family member 5)
- LGI1 (leucine rich glioma inactivated 1)
- OSBP2 (oxysterol binding protein 2)
- DDR2 (discoidin domain receptor tyrosine kinase 2)
- AMELY (amelogenin Y-linked)
- RAB11FIP2 (RAB11 family interacting protein 2)
- RGS7BP (regulator of G protein signaling 7 binding protein)
- AANAT (aralkylamine N-acetyltransferase)
- TPD52L1 (TPD52 like 1)
- RASL11B (RAS like family 11 member B)
- TAFA1 (TAFA chemokine like family member 1)
- OTX2 (orthodenticle homeobox 2)
- TMEM72 (transmembrane protein 72)

Gene set: LINC01603
